GO term: glutamate-tRNA ligase activity
Species: Aspergillus nidulans FGSC A4
Database: Gene Ontology annotations
Description: Catalysis of the reaction: ATP + L-glutamate + tRNA(Glu) = AMP + diphosphate + L-glutamyl-tRNA(Glu).
Identifier: GO:0004818
Synonyms: glutamyl-tRNA synthetase activity
Parent terms: is a aminoacyl-tRNA ligase activity
Aspect: molecular function
Evidence codes: IBA biological aspect of ancestor; IEA electronic annotation

Genes annotated directly (2):
- ANIA_08224 (glutamate--tRNA ligase GUS1): enables, IBA; IEA
- ANIA_07361 (glutamate--tRNA ligase MSE1): enables, IBA
